Organism: Homo sapiens
Source: Enrichr library GWAS Catalog 2025
Set type: genes mapped to variants associated with a trait
Resource: https://www.ebi.ac.uk/gwas

Genes (75):
ABTB3, ACSS1, AFAP1L2, API5, ARPP21, ATL1, BACH2, BICDL1, CAPN5, CCDC167, CDKL1, CORO2B, CPVL, DNAJC15, DSEL, EHHADH, FAM131C, FAM135B, FAM177B, FAM91A1, FAT4, FBXO40, FLT1, GABRB3, GJA5,
GORASP2, GRAMD2B, GRIK4, GRIN2B, GRIP2, GTF2E2, HCCS, HIKESHI, IDS, IMMP2L, JAM2, JUN, KCNB2, KIAA1217, KLHL1, LIPC, LMO2, MAP4K5, MCTP2, MDM4, MOBP, MTHFD1, NCALD, NCOR2, NEK6,
NIN, NRIP1, PARP11, PHLDB2, PKNOX1, PLCB1, PLCXD2, PXYLP1, RIMS1, RIPK2, RIT2, SEC14L1, SH3GL2, SLC24A2, TAL2, TBC1D30, TBC1D32, TIPE3, TOX, TSHZ3, UCHL1, UNC13C, VANGL2, VCX3B, VPS41

Set: COGNITIVE PERFORMANCE
